# cataract

Organism: Homo sapiens
Source: Harmonizome dataset GAD Gene-Disease Associations
Set type: disease
Association: gene-disease associations curated from genetic association studies
Measurement: genetic association by data aggregation from genome-wide association and other genetic association studies

Partial or complete opacity of the crystalline lens of one or both eyes that decreases visual acuity and eventually results in blindness. Some cataracts appear in infancy or in childhood, but most develop in older individuals. (Sternberg Diagnostic Surgical Pathology, 3rd ed.). Partial or complete opacity of the crystalline lens of one or both eyes that decreases visual acuity and eventually results in blindness. Some cataracts appear in infancy or in childhood, but most develop in older individuals. (Sternberg Diagnostic Surgical Pathology, 3rd ed.)|Partial or complete opacity on or in the lens or capsule of one or both eyes, impairing vision or causing blindness. The many kinds of cataract are classified by their morphology (size, shape, location) or etiology (cause and time of occurrence). (Dorland, 27th ed) (Experimental Factor Ontology, EFO_0001059)

Genes (10):
CRYGA, CRYGB, DMPK, ERCC2, GJA8, GSTM1, GSTT1, NAT2, SLC16A12, XRCC1
